Organism: Macaca mulatta
Source: Gene Ontology annotations
Aspect: molecular function
Evidence codes: IEA electronic annotation

Genes annotated directly: contributes to, IEA (4):
STX11 VAMP8 VAMP4 SNAP23

Further genes annotated to more specific terms (36):
- ANXA7 (annexin A7)
- ATL1 (atlastin GTPase 1)
- ATL2 (atlastin GTPase 2)
- ATL3 (atlastin GTPase 3)
- BET1 (Bet1 golgi vesicular membrane trafficking protein)
- BNIP1 (BCL2 interacting protein 1)
- GOSR1 (golgi SNAP receptor complex member 1)
- GOSR2 (golgi SNAP receptor complex member 2)
- LOC114675575
- OPA1 (OPA1 mitochondrial dynamin like GTPase)
- SEC22B (SEC22 homolog B, vesicle trafficking protein)
- SNAP25 (synaptosome associated protein 25)
- SNAP29 (synaptosome associated protein 29)
- SNAP47 (synaptosome associated protein 47)
- STX10 (syntaxin 10)
- STX12 (syntaxin 12)
- STX16 (syntaxin 16)
- STX17 (syntaxin 17)
- STX18 (syntaxin 18)
- STX19 (syntaxin 19)
- STX1A (syntaxin 1A)
- STX1B (syntaxin 1B)
- STX2 (syntaxin 2)
- STX3 (syntaxin 3)
- STX4 (syntaxin 4)
- STX5 (syntaxin 5)
- STX6 (syntaxin 6)
- STX7 (syntaxin 7)
- USE1 (unconventional SNARE in the ER 1)
- VAMP1 (vesicle associated membrane protein 1)
- VAMP2 (vesicle associated membrane protein 2)
- VAMP3 (vesicle associated membrane protein 3)
- VAMP7 (vesicle associated membrane protein 7)
- VTI1A (vesicle transport through interaction with t-SNAREs 1A)
- VTI1B (vesicle transport through interaction with t-SNAREs 1B)
- YKT6 (YKT6 v-SNARE homolog)

GO term: fusogenic activity
The activity of joining two lipid bilayers to form a single membrane.
Identifier: GO:0140522
Parent terms: is a molecular_function
Child terms with annotated genes: SNAP receptor activity (35); GTPase-dependent fusogenic activity (5)
